Set: TG(18:4(6Z,9Z,12Z,15Z)/22:1(13Z)/o-18:0)
Species: Homo sapiens
Database: Harmonizome dataset HMDB Metabolites of Enzymes
Link: http://www.hmdb.ca/metabolites/HMDB55440
Set type: metabolite
Association: protein-metabolite associations by manual literature curation
Measurement: association by literature curation

Genes (34):
- APOA1 (apolipoprotein A1)
- APOA4 (apolipoprotein A4)
- APOA5 (apolipoprotein A5)
- APOB (apolipoprotein B)
- APOC3 (apolipoprotein C3)
- APOE (apolipoprotein E)
- CD36 (CD36 molecule (CD36 blood group))
- CEL (carboxyl ester lipase)
- CES1 (carboxylesterase 1)
- CETP (cholesteryl ester transfer protein)
- CPT1A (carnitine palmitoyltransferase 1A)
- CPT1B (carnitine palmitoyltransferase 1B)
- CPT2 (carnitine palmitoyltransferase 2)
- DGAT1 (diacylglycerol O-acyltransferase 1)
- DGAT2 (diacylglycerol O-acyltransferase 2)
- LIPA (lipase A, lysosomal acid type)
- LIPC (lipase C, hepatic type)
- LIPE (lipase E, hormone sensitive type)
- LIPF (lipase F, gastric type)
- LIPG (lipase G, endothelial type)
- LPL (lipoprotein lipase)
- MGLL (monoglyceride lipase)
- MOGAT1 (monoacylglycerol O-acyltransferase 1)
- MOGAT2 (monoacylglycerol O-acyltransferase 2)
- MOGAT3 (monoacylglycerol O-acyltransferase 3)
- MTTP (microsomal triglyceride transfer protein)
- P4HB (prolyl 4-hydroxylase subunit beta)
- PLB1 (phospholipase B1)
- PNLIP (pancreatic lipase)
- PNLIPRP1 (pancreatic lipase related protein 1)
- PNLIPRP2 (pancreatic lipase related protein 2 (gene/pseudogene))
- PNPLA3 (patatin like domain 3, 1-acylglycerol-3-phosphate O-acyltransferase)
- PNPLA4 (patatin like domain 4, phospholipase and triacylglycerol lipase)
- SLC27A1 (solute carrier family 27 member 1)
